Disease: spastic paraplegia 79A, autosomal dominant, with ataxia
Species: Homo sapiens
Database: GenCC gene-disease validity submissions
Identifier: MONDO:0859363

Genes (1):
- UCHL1 (ubiquitin C-terminal hydrolase L1): moderate (autosomal dominant, Ambry Genetics); strong (autosomal dominant, Labcorp Genetics (formerly Invitae)) PMID:35986737; strong (autosomal dominant, PanelApp Australia) PMID:3340629 PMID:23359680
